Organism: Homo sapiens
Source: PanelApp Australia gene panels (green: diagnostic grade; amber: borderline; red: low evidence)

Genes on the panel (29):
- AGL (amylo-alpha-1,6-glucosidase and 4-alpha-glucanotransferase): green, (biallelic; Glycogen storage disease IIIa and IIIb, MIM# 232400)
- ALDOA (aldolase, fructose-bisphosphate A): green, (biallelic; Glycogen storage disease XII , MIM#611881) PMID:7331996 PMID:8598869
- ALDOB (aldolase, fructose-bisphosphate B): red, (biallelic; Fructose intolerance, hereditary, MIM# 229600)
- ENO3 (enolase 3): green, (biallelic; Glycogen storage disease XIII, MIM#612932) PMID:31741825 PMID:11506403
- EPM2A (EPM2A glucan phosphatase, laforin): green, (biallelic; Epilepsy, progressive myoclonic 2A (Lafora), MIM# 254780) PMID:9771710
- FBP1 (fructose-bisphosphatase 1): green, (biallelic; Fructose-1,6-bisphosphatase deficiency, MIM# 229700) PMID:9382095
- G6PC1 (glucose-6-phosphatase catalytic subunit 1): green, (biallelic; Glycogen storage disease Ia, MIM# 232200) PMID:8733042
- GAA (alpha glucosidase): green, (biallelic; Glycogen storage disease II (MIM#232300); MONDO:0009290) PMID:25103075 PMID:27365701
- GBE1 (1,4-alpha-glucan branching enzyme 1): green, (biallelic; Glycogen storage disease due to glycogen branching enzyme deficiency MONDO:0009292) PMID:8613547
- GYG1 (glycogenin 1): green, (biallelic; Glycogen storage disease XV, MIM# 613507; Polyglucosan body myopathy 2, MIM# 616199) PMID:31791869 PMID:20357282
- GYS1 (glycogen synthase 1): green, (biallelic; Glycogen storage disease 0, muscle, MIM#	611556) PMID:17928598 PMID:19699667
- GYS2 (glycogen synthase 2): green, (biallelic; Glycogen storage disease 0, liver (MIM#240600)) PMID:32395408 PMID:28245189
- LAMP2 (lysosome associated membrane protein 2): green, (x-linked; Danon disease, MIM# 300257)
- LDHA (lactate dehydrogenase A): green, (biallelic; Glycogen storage disease XI, MIM# 612933) PMID:2334430 PMID:1959923
- NHLRC1 (NHL repeat containing E3 ubiquitin protein ligase 1): green, (biallelic; Epilepsy, progressive myoclonic 2B (Lafora) 254780) PMID:21505799 PMID:12958597
- PFKM (phosphofructokinase, muscle): green, (biallelic; Glycogen storage disease VII (MIM#232800)) PMID:24427140 PMID:27066546
- PGAM2 (phosphoglycerate mutase 2): green, (biallelic; Glycogen storage disease X, MIM# 261670) PMID:8447317
- PGK1 (phosphoglycerate kinase 1): green, (x-linked; Phosphoglycerate kinase 1 deficiency, MIM# 300653; MONDO:0010392) PMID:6933565 PMID:1547346
- PGM1 (phosphoglucomutase 1): green, (biallelic; Congenital disorder of glycosylation, type It 614921; Glycogen storage disorder XIV) PMID:19625727 PMID:24499211
- PHKA1 (phosphorylase kinase regulatory subunit alpha 1): green, (x-linked; Muscle glycogenosis, MIM# 300559) PMID:7874115 PMID:12825073
- PHKA2 (phosphorylase kinase regulatory subunit alpha 2): green, (unknown)
- PHKB (phosphorylase kinase regulatory subunit beta): green, (biallelic; Phosphorylase kinase deficiency of liver and muscle, autosomal recessive 261750; Glycogen storage disease IXb, MONDO:0009868) PMID:9215682 PMID:25266922
- PHKG2 (phosphorylase kinase catalytic subunit gamma 2): green, (biallelic; Glycogen storage disease IXc, MIM# 613027) PMID:8896567 PMID:9384616
- PRKAG2 (protein kinase AMP-activated non-catalytic subunit gamma 2): green, (monoallelic; Glycogen storage disease of heart, lethal congenital, MIM# 261740) PMID:15877279 PMID:17667862
- PYGL (glycogen phosphorylase L): green, (biallelic; Glycogen storage disease VI, MIM# 232700) PMID:9529348 PMID:9536091
- PYGM (glycogen phosphorylase, muscle associated): green, (both monoallelic and biallelic; McArdle disease, MIM# 232600; Disorder of glycogen metabolism MONDO:0002412, PYGM-related, AD) PMID:32386344
- RBCK1 (RANBP2-type and C3HC4-type zinc finger containing 1): green, (biallelic; Polyglucosan body myopathy 1 with or without immunodeficiency MIM#615895) PMID:23798481 PMID:23104095
- SLC2A2 (solute carrier family 2 member 2): green, (biallelic; Fanconi-Bickel syndrome (MIM#227810)) PMID:30950137 PMID:22145468
- SLC37A4 (solute carrier family 37 member 4): green, (biallelic; Glycogen storage disease Ib (MIM#232220); Glycogen storage disease Ic (MIM#232240)) PMID:28224773 PMID:31508908

Panel: Glycogen Storage Diseases
This panel was developed and is maintained by VCGS. The glycogen storage diseases (GSDs) are a group of inherited metabolic disorders caused by deficiency of enzymes involved in the production or breakdown of glycogen. The GSDs can be divided into 4 categories: 1). GSDs predominantly affecting the liver and having a direct influence on blood glucose level (types I, VI, and VIII) 2). GSDs predominantly affecting muscle and having a direct influence on muscle function (types V and VII) 3). a GSD affecting liver and muscle and having a direct influence on blood glucose level and muscle function (type III) 4). GSDs affecting liver, muscle, and other tissues and having no direct effect on blood glucose or muscle function (types II and IV).
Parent terms: is a Metabolic disorders
